lymphatic system disease
Homo sapiens, Harmonizome dataset DISEASES Curated Gene-Disease Association Evidence Scores

An immune system disease that is located_in the lymphatic system. (Human Disease Ontology, DOID_75)

Set type: disease
Association: gene-disease associations by integrating evidence from manual literature curation
Measurement: association by literature curation

Genes (10):
- PRF1 (perforin 1)
- SMPD1 (sphingomyelin phosphodiesterase 1)
- BRAF (B-Raf proto-oncogene, serine/threonine kinase)
- STX11 (syntaxin 11)
- UNC13D (unc-13 homolog D)
- ITPKC (inositol-trisphosphate 3-kinase C)
- NPC2 (NPC intracellular cholesterol transporter 2)
- NPC1 (NPC intracellular cholesterol transporter 1)
- FLT4 (fms related receptor tyrosine kinase 4)
- STXBP2 (syntaxin binding protein 2)
